Factor: GTF3C1 (general transcription factor IIIC subunit 1)
Species: Homo sapiens
Database: ChIP-Atlas target genes
Method: ChIP-seq peaks within 1 kb of the transcription start site, averaged over public experiments; at most 1,000 genes are listed

Genes ranked by mean peak score (1000):
NDUFS7, RBM17, PLEKHG2, MLLT1, ZNF839, CABLES2, PRUNE1, MINDY1, ARRDC2, AP2A2, NCAM2, CHMP6, TRABD, KDM4B, SLC27A4, POLG, DOT1L, SCAMP4, ADAT3, FBXW5, C8G, UNC93B1, LASP1, HPS1, GNG7,
SH3PXD2B, PCCB, RFX1, SNUPN, FBXO31, HMGN4, NCOA7, SLC29A2, SMARCC2, LTA4H, FLNB, TRMT2A, RANBP1, ELAVL1, C19orf25, NACC1, RPL36, HEATR3, RCC1, DCT, PPP1R13B, CFAP418, PPAN-P2RY11, PPAN, CAND2,
POLR3E, LUC7L2, RAC1, KMT2A, RHEB, METTL26, RAB11A, MRPL54, APBA3, ALOXE3, NCOA5, XK, HSPA6, FMC1-LUC7L2, FMC1, RASA4B, OR1F1, AGK, MVB12A, UIMC1, CTPS1, HMGN1, B4GAT1, SBNO2, DPP9,
ZNF70, REPS1, ENAH, BCAR3, SACM1L, ITPKC, COQ8B, HEXIM1, PPEF1, H4C8, ZNF582, NOM1, H3-3A, MRPL39, ILF2, TOR1A, RASA4, HOOK1, WBP4, ELF1, MATR3, SMU1, PANK3, IBA57, ABHD3,
ADRM1, COX20, HNRNPLL, ARNT, WIZ, VSTM2L, ASF1B, RPS6, RAB2A, KNL1, SHF, RNF125, DYM, PIH1D1, HLCS, TAF1C, CHRNA3, EZH2, PDCL, TMEM214, ANG, RPS29, SIK3, ALDH16A1, ICMT,
TPM4, ZNF775, CLPP, SCMH1, MADCAM1, H2BC26, CYRIB, PRRC2A, ZBTB18, REXO5, ERI2, TATDN1, NDUFB9, VARS1, MED13L, TIA1, NICN1, TRNAU1AP, HSCB, CHEK2, STMP1, GGA1, ZER1, MTRNR2L2, MAFK,
AKT2, PDPK1, PEX3, ADAT2, MTRNR2L8, JADE2, PPP6R3, TMPPE, GLB1, COX5A, GPSM2, MAPK6, XPO6, ZNF652, RPL6, CTR9, ZBTB7A, SMARCD2, RAB11B, RHBDD2, MDM2, TRAPPC14, DMAC2, CCDC117, CGB2,
C9orf40, UNK, SETD7, RABGEF1, ZNF638, TERF2, UBE2V2, DEPDC7, GADD45GIP1, ZNF184, GALNT2, PAM16, RPL37A, SRCAP, LOC730183, ACTL6A, FEM1A, POLR2J3, BCAS4, ELK3, PRRC2B, WDR43, TRAM2, ZNF764, FOXK2,
TARS3, PITPNA, LRRC36, KCTD19, GPCPD1, PRXL2C, PLAG1, CHCHD7, EGLN1, FLVCR1, SLAIN1, ACTR1B, PLLP, KCTD2, ATP5PD, RBM4B, TMEM37, SLC25A16, RPS14, CDC42BPA, TPK1, USP48, RDX, ARFGEF2, ANKRD28,
GRSF1, ZNF3, LIN9, URB2, TAF5L, H2AC25, KLHL25, PCBD2, XKR8, RNASE4, RIOX1, WDR82, PRMT5, KTN1, TPP2, SMCO4, RBX1, CIRBP, GPR180, KMT2C, CRK, PARP1, SETD1A, PSMG1, KANSL1,
ZNF341, SLC35E1, UBE2Q1, KIF2C, TLE4, RNF187, GNAS, GAN, TLE2, RNF114, PIP4K2B, NCOA1, PPP1R37, ERCC1, CCDC107, HNRNPU, SLC17A5, ZNF746, PRC1, CLN6, NISCH, FAM53C, CDC25C, BRAF, ZFAND6,
MARCHF2, MORC3, LTO1, UBE2D3, HDGFL3, ZBTB35, ZFAND1, RNF220, GTF2H4, SF1, INTS5, MTCP1, CMC4, BRCC3, AP3M2, PRSS27, SMARCA4, CCNY, AGRN, RRP1B, HSF2BP, USP45, TPTEP2-CSNK1E, KDSR, POLE2,
ESCO1, ATP6V1E1, CLASP2, ASPSCR1, NMRAL1, HMOX2, KRABD3, GID8, DIDO1, HPS6, RAB35, ZSCAN25, EIF2D, ATP6V0E2, SLC22A23, NCAPH, ZC3H4, MIA3, SLC35F2, CCDC57, CELF1, PPP2R2A, CDC42, DPF1, SEC13,
TBL3, CCNE1, LIMS1, DESI2, GTF2H5, CDC42EP1, DRC8, MAPKAPK3, UBOX5, FASTKD5, CFD, CENPS-CORT, CENPS, TGIF2-RAB5IF, TGIF2, PCDH9, DYNC2I1, GNPTAB, PHF11, TMEM51, GM2A, SPC24, DENND6A, ACTR3, HEXIM2,
HEXD, CEP78, KLF4, CBX1, RUFY2, DEDD, ASH1L, FZD5, HHIPL1, CCDC85C, YIF1B, LSS, ECI1, CUTC, COX15, QSOX1, BCAT2, TXLNA, SAMD1, RPP25, RCOR3, EIF4G1, DYNLT2, MYH9, ERMARD,
ALAD, UBE2E2, SP1, FRAT2, C8orf34, PRMT1, NFYC, FAM168B, LARP1, GTF2IRD2B, GTPBP3, CD83, RCN1, ISYNA1, RAB33B, MRAS, DEK, NUCKS1, TTLL12, TLE1, PREB, ATXN7L2, RILP, PUM1, NID2,
ABCC9, SBNO1, MAZ, PFKFB4, VEZF1, SMYD4, RPA1, SLC4A2, DENND2B, NPRL3, FERMT2, UTP4, FAM8A1, DERPC, CHTF8, CLN5, SMURF2, PMEPA1, JAGN1, PGAP6, SERTAD1, RUFY1, MOB3A, IZUMO4, USP32,
ING3, MAD2L1BP, GTPBP2, CCDC88A, GART, ZNF316, UBE2L3, FXR2, PBRM1, GNL3, MRPL38, RNF213, KCNJ4, MFAP3L, CCSAP, MDM4, NBPF1, KDELR2, RHBDF1, HTATSF1, LPIN1, TP53BP2, SOD2, PHF10, IGF2R,
METTL21A, EIF5A, ZNF384, DPY19L4, DGCR8, H2AZ2, MAPRE1, MAP4, PUF60, ZZEF1, CYB5D2, ABCB10, ZNF843, BRF1, DNMT3B, PHF7, EPB41, BAP1, METTL5, FPGS, C8orf76, MAP2K5, SPAST, NANS, CISD2,
SPRY1, FBXL3, DEGS1, ZNF786, SLC25A44, ATXN2, TADA1, TTC28, TMEM259, NT5DC2, OPN3, CHML, STARD4, MUS81, SLC25A20, HDAC1, CENPH, KIAA0513, YTHDF2, ANKLE2, USP42, PPP1CC, PLA2G12A, NBEAL2, ADSL,
BACC1, SREBF2, EIF3CL, EIF3C, GNAI2, ZSWIM7, TTC19, TSPAN10, RPS12, NPLOC4, KDM3B, AP3B1, QTMAN, GAB1, BRAP, ACAD10, TBXAS1, HIPK2, H2BC17, ANKRD40, ZZZ3, DYNLRB1, SLC39A13, SPAG4, PODXL,
TMEM39B, ROM1, EML3, UPP1, UBE2I, POFUT3, RAVER2, JUP, HIVEP1, FKBPL, RNF24, SLC30A6, EPB41L2, RAB3GAP2, CHAMP1, ZNF93, SEC61G, TUBB2A, TCF3, MSI2, INSIG1, MACROD1, HES1, EP400, BRD10,
PRKDC, MCM4, GIGYF1, GMEB1, PSMD9, HPD, NUP85, NFAT5, CTNNB1, FAABTP, PAFAH1B1, STRN4, PCIF1, PAXIP1, FKRP, PDIA6, MTCL2, CREBBP, SHLD2, GLUD1, SOBP, B4GALT7, NAE1, TBC1D10B, MYL11,
FBXW9, ARMC7, HDAC5, CAMK2G, RRP1, DRAP1, C11orf68, ARHGEF12, DYRK1A, TENT2, GARS1, CLCC1, ARMH3, PFN2, FOXO6, SBDS, RSAD1, RAB5C, PDCD6, EHD2, CDS1, UROS, KLHL11, BCCIP, SLC35B2,
KLHL5, HNRNPA2B1, CBX3, TBC1D13, SVBP, ERMAP, PCNA, RAD54L2, SF3A1, CEP164, CCDC157, AGMAT, LONP1, CATSPERD, PYCR2, TPGS2, DAGLB, CDK9, HDGF, USF3, TMX4, CIB2, ZNF592, SRR, SMG6,
SEC11A, KAT6B, NOPCHAP1, VKORC1, ZNF517, PTBP1, PCBP2, SH2B1, CCDC126, AURKAIP1, ZNF768, PPP2R2D, PPP1CA, CLTB, COG2, SNAP47, RNF215, RCOR1, COG7, VWA8, DIMT1, ELK4, BANP, ATP8B2, HNRNPUL1,
BPTF, ZBTB20, ITGA3, AKAP19, HBS1L, OTULINL, NID1, GTF2E2, JOSD1, ING5, ZNF398, SECISBP2, ERLIN2, SLC9A7, SRSF4, RIF1, INTS15, TOR1B, HINT3, CECR2, ZNF511, TUBGCP2, CRLF3, CHLSN, ZNF48,
BCL7C, ZNF628, ZDHHC7, FKBP9, RRN3, JUND, SENP6, HOMEZ, ABRAXAS2, ZDHHC3, EXOSC7, EPHX1, MATCAP2, ANLN, HOXD11, NCBP3, TRAK2, STRADB, FAAP24, CEP89, SNU13, TAX1BP3, EMC6, ALG5, UBTD2,
SPG21, SLX9, KLHDC1, RAB4A, MRPL40, COQ2, PPP5D1P, CALM3, ZC3H7A, P4HB, LARS2, L3HYPDH, JKAMP, NELFB, PRMT2IP, PIM1, JAK1, KLHL12, ANKRD39, UAP1, DSG2, CUEDC1, RHNO1, REL, NAA60,
FOXM1, ECSIT, CLTC, BTG2, SCAF8, XPO5, PYURF, POLH, PIGY, HERC3, DMWD, PRKD3, TMCC1, SAR1A, CATSPERE, SRF, SAP30L, CAPN2, ARID3B, ZNF77, IFT38, SMARCB1, MCM7, ENGASE, AP4M1,
PYROXD1, NT5C, CACNA1H, MTCH2, H1-4, NSFL1C, CA11, SDE2, BMPR1A, NR1D2, NKIRAS1, TBC1D14, MAPK8IP3, DEF8, PLEKHA7, GLYCTK, AFF4, PXMP2, POLE, KLF12, TTLL1, MAPK9, HMGN2, SMIM10L2A, GRID2,
RBM15B, YWHAH, REPIN1, RAB3D, HECTD1, TMEM221, STK32C, LRRC27, H3-3B, UQCR11, NCOA6, SSH1, EPC2, AVPI1, AP4S1, DDX59, CCNT1, NIT2, B4GALT1, ATXN7L3, TMEM187, HCFC1, ELOB, ESYT2, MANBAL,
YBX1, STK25, PELP1, GDI1, PAXX, NCOR1, RNF207, RNF11, KEAP1, KAT6A, WDR59, KCTD12, ZNF425, MTHFSD, EEF2KMT, DOCK7, SRCIN1, LHX4, CACFD1, BORCS5, ZFAND2B, HDHD5, ACOT6, ZNF34, CTTN,
ABCC1, SEC63, GLTPD2, USP22, BCL7B, ANKRD50, EEF1AKMT2, DYNC1LI2, TM2D3, LBR, PRPF40B, ADI1, MKRN2, H2AC17, ZNFX1, TOMM20, QRICH1, GAMT, BRSK1, ZFHX2, UBIAD1, DTWD2, EN2, WDTC1, SEC22C,
NKTR, SERBP1, MTARC1, COX19, YWHAQ, CREM, CDC42BPB, ACTN2, TTC13, METTL25B, ISG20L2, ZBTB37, RPLP0, MIER1, DOCK6, SPEN, ARID1A, ZBTB34, ZNF326, REV3L, GCLM, CPSF1, SMIM20, PDHX, GALNT11,
APIP, SLC25A17, PHC1, PGBD5, GPC1, ACSF3, METTL23, JMJD6, HEY2, ZNF524, MRPL35, FIZ1, ZXDC, UBE2D2, KMT5A, JMJD4, ID4, ZNF76, RNASEH1, FAM20B, HEY1, VPS53, DNAJB2, COMMD1, CCT4,
ZNF783, MXD4, COQ9, CIAPIN1, ST3GAL3, PEX7, GRTP1, RHOC, PATZ1, EXOSC8, CLK2, GIPC1, SRXN1, PDE4A, ELOVL2, FBXO7, HIRA, EXT1, FAM220A, RND2, PDGFRA, GABPA, ATP5PF, IFNLR1, MRPL45,
CEP295, NEO1, KAT8, ILF3, SLC25A33, DPP8, PACS2, MEX3A, LMNA, SAMD4B, PABPC4, SAMD8, PKN3, NOL10, GUCY1B1, TAF1B, MLLT10, ADAR, ZFP62, USP24, TGFB1, PPP4R4, ARHGEF11, RBFOX2, CCDC74A,
NIPA2, SSU72, REXO1, MTOR, USP21, UBE2Q2, PRKRA, PJVK, FMN2, PPFIA4, ZNF771, RBCK1, CDKN2A, SIRT1, ZBTB21, TLR5, PLBD2, TMEM219, SATB1, SLC25A39, UBE2Z, TAF15, SDHAF2, DUSP10, CPSF7,
ZNF143, NOXA1, MARCHF7, MAPK3, EIF4ENIF1, DIPK1B, CYREN, STON2, FBRS, LATS1, PDCL3, SESTD1, TMC6, MKRN1, KANSL2, FHIP1A, CSE1L, TIGD1, EIF4E2, ECI2, ACTR3B, GSTP1, EEF2, RBM12, PDXDC1
